Organism: Nakaseomyces glabratus CBS 138
Source: Gene Ontology annotations
Aspect: biological process
Evidence codes: IEA electronic annotation

Genes annotated directly (1):
- CAGL0A04477g: acts upstream of or within, IEA

GO term: protein K48-linked deubiquitination
A protein deubiquitination process in which a K48-linked ubiquitin chain, i.e. a polymer of ubiquitin formed by linkages between lysine residues at position 48 of the ubiquitin monomers, is removed from a protein.
Identifier: GO:0071108
Parent terms: is a protein deubiquitination
